RFX7 (regulatory factor X7)
Homo sapiens, ChEA3, Enrichr query co-occurrence library

Content: the 300 genes that most often appear with the factor in gene lists submitted for enrichment analysis

Co-occurring genes (298):
NCOA3, TNRC6B, KMT2C, ASH1L, KMT2E, PTEN, EP300, FOXP1, CREBBP, ERBIN, ADNP, MED13L, SRRM2, TBL1XR1, ARID1B, TRIO, ARHGAP5, SRCAP, CHD2, KDM5B, ARID1A, CHD9, FBXO11, BCL11A, HHAT,
TCF7L2, POGZ, SETD5, KMT5B, ANKRD11, DYRK1A, DNMT3A, INTS6, KDM6B, ATP1B1, WDFY3, LCOR, NCKAP1, MYH10, MBD5, ANK2, NFAT5, NUAK1, PDPK1, RNASE12, NFIB, QSER1, RNF38, ARID5B, NFIA,
CHD6, NCOA6, CUL3, TRAF3, PIK3R1, JMJD1C, SPAG9, CHD1, MBNL1, ATRX, SPAST, PHF21A, BRWD1, PXDN, ZNF292, HOOK1, KMT2A, SMARCA4, LRIG1, MED13, PHF2, EGR1, NIPBL, HOOK2, BHLHE40,
PHIP, WNK1, GSK3B, TCF12, ZFHX3, BMPR2, AXL, AHDC1, WAC, GABRB3, MYO9B, DPYSL2, SCN2A, TET2, BBX, PKN1, AURKB, PRRC2C, TRIM33, BAZ2B, REV3L, PRPF39, AGO2, SUCLG2, BPTF,
SLC38A2, DOT1L, GSE1, CDK6, ARID2, DDIT4, PPM1D, CSNK1E, MACF1, SMG1, DOCK5, FEM1C, BIRC6, RERE, NF1, TAOK1, BCLAF1, DIP2A, CTCF, ANKRD12, MYT1L, LNPEP, KAT2B, CREB1, HNRNPU,
SCARA3, AHNAK, ARRDC3, SP3, DICER1, CTDSP2, MYO9A, ZNF148, NLRP6, NAV2, CELSR1, DST, MDM2, TRIP12, ZFP36L1, APC, COLEC11, EP400, HELZ, GRIA2, NCOR2, INO80D, TANC2, ZBTB20, SLC38A1,
TAF4, ATP1A1, CTNNB1, CCDC88A, PBX1, PDS5B, POU2F1, TNRC6A, LPP, NRIP1, KAT6B, ZMIZ1, SOS1, RFX3, AFF4, NUFIP2, ZMAT3, MYCBP2, MYC, MBD1, KLF12, CHD7, TCF7L1, DSCAM, MGAM,
RSF1, DDR2, NR3C1, TRPS1, UBN2, MRTFA, IGF1R, TEAD1, CCSER1, HOOK3, JUN, SPEN, CDKN1A, N4BP2, BTG2, ATF7IP, CHD3, ABLIM1, PHF3, FOXO1, NSD1, NKTR, ATM, ARID4B, MAP3K1,
JARID2, AKAP9, DUSP6, ZEB2, KDM3A, ROCK2, ASXL2, ROCK1, BTRC, PHC3, ZNF462, CNOT6, GRIN2B, FAT1, OSBPL8, SYNCRIP, AKAP11, CEP170, KAT6A, RPS6KA3, NCOR1, ATOSA, ZBTB18, INSL6, SMAD3,
SMARCA2, FRYL, CDC42BPB, SLC4A7, IRF2BPL, DMXL1, CNOT6L, MTUS1, HIVEP2, MBNL2, ZMYM2, KMT2B, CHD8, UBR5, TUT4, OTUD4, EEA1, CEP350, PUM2, STXBP1, ABR, RICTOR, SCAF11, MAP1B, PIGU,
SRPK2, DDX6, FOXO3, PPP1R12A, SATB1, ABCA1, IVNS1ABP, RANBP17, MRTFB, NRXN1, ZFC3H1, LUC7L3, TOP2B, POLR1B, SRGAP3, SP4, VCAN, KLHL24, NCOA2, RPRD2, ANK3, UTRN, CPEB4, RB1, FAM117B,
STAM, KIF1B, GIGYF1, TRRAP, VPS13A, PNISR, KLF13, SMAD5, SH3PXD2A, EFNA2, HECA, ETS1, SETD2, USP34, COBL, MBTD1, ASAP1, SGK1, PSMD12, TNPO1, RBM39, KDM4B, AHR
